mitochondrial complex IV deficiency nuclear type 7
Mus musculus, Alliance of Genome Resources disease annotations

A COX deficiency, benign infantile mitochondrial myopathy that has material basis in homozygous mutation in the COX6B1 gene on chromosome 19q13.12.

Identifier: DOID:0070494
Synonyms: MC4DN7
Parent terms: is a autosomal recessive disease; is a COX deficiency, benign infantile mitochondrial myopathy
Evidence codes: IEA electronic annotation

Associated genes (1):
- Cox6b1 (cytochrome c oxidase, subunit 6B1): implicated via orthology, IEA based on COX6B1 (Hsa)
